microRNA set: Glycine serine and threonine metabolism
Species: Homo sapiens
Database: miEAA, miRPathDB KEGG mature

microRNAs (7):
hsa-miR-6772-3p hsa-miR-483-5p hsa-miR-134-3p hsa-miR-6735-3p hsa-miR-6733-3p hsa-miR-193b-3p hsa-miR-6801-5p
